Organism: Mus musculus
Source: MSigDB 2026.2.Mm, Mammalian Phenotype Ontology

Members (25):
- Ank1 (ankyrin 1, erythroid)
- Bpgm (2,3-bisphosphoglycerate mutase)
- Cd59b (CD59b antigen)
- Cpox (coproporphyrinogen oxidase)
- Dcc (DCC netrin 1 receptor)
- Fancd2 (Fanconi anemia, complementation group D2)
- Fbxo7 (F-box protein 7)
- Ifng (interferon gamma)
- Irf2bp2 (interferon regulatory factor 2 binding protein 2)
- Kit (Kit proto-oncogene receptor tyrosine kinase)
- Klf1 (Kruppel-like transcription factor 1 (erythroid))
- Lcn2 (lipocalin 2)
- Mcm3 (minichromosome maintenance complex component 3)
- Pdgfb (platelet derived growth factor subunit B)
- Picalm (phosphatidylinositol binding clathrin assembly protein)
- Pklr (pyruvate kinase liver and red blood cell)
- Plek2 (pleckstrin 2)
- Polg (polymerase (DNA directed), gamma)
- Prkab1 (protein kinase, AMP-activated, beta 1 non-catalytic subunit)
- Pus1 (pseudouridine synthase 1)
- Slc48a1 (solute carrier family 48 (heme transporter), member 1)
- Spta1 (spectrin alpha, erythrocytic 1)
- Tsc22d3 (TSC22 domain family, member 3)
- Ttc7 (tetratricopeptide repeat domain 7)
- Unc93b1 (unc-93 homolog B1, TLR signaling regulator)

Gene set: MP_INCREASED_ERYTHROBLAST_NUMBER
greater number of the nucleated precursor of erythrocytes
Exact source: MP:0011178
